# regulation of autophagy

Organism: Drosophila melanogaster
Source: Gene Ontology annotations
Aspect: biological process
Evidence codes: IBA biological aspect of ancestor; IEA electronic annotation; IGI genetic interaction; IMP mutant phenotype; ISS sequence or structural similarity

Any process that modulates the frequency, rate or extent of autophagy. Autophagy is the process in which cells digest parts of their own cytoplasm.

Genes annotated directly (23):
- foxo (forkhead box, sub-group O): involved in, IMP PMID:17363962
- raptor (raptor): involved in, IBA
- CG4025 (uncharacterized protein): involved in, ISS
- Myc (Myc): involved in, IMP PMID:23950728
- wcy (wacky): involved in, IBA
- RagA-B (Ras-related GTP binding A/B): involved in, IMP PMID:18604198
- Acn (Acinus): involved in, IMP PMID:20504956; IMP PMID:25332163
- Desat1 (Desaturase 1): involved in, IMP PMID:19587536
- ca (claret): involved in, IMP PMID:22348149
- Wdr24 (WD repeat domain 24): involved in, IMP PMID:27166823
- Tak1 (TGF-beta activated kinase 1): involved in, IMP PMID:23532117
- Sec20 (Secretory 20): involved in, IMP PMID:31344970
- sigmar (salivary glands marred): involved in, IMP PMID:25836674
- Bulli (bulli): involved in, IEA; IBA
- Cisd2 (CDGSH iron sulfur domain 2): involved in, IEA
- Pax (Paxillin): involved in, IGI with Atg1 PMID:17952025
- Rab32 (Rab32): involved in, IMP PMID:22348149
- Rae1 (Rae1): involved in, IMP PMID:21874015
- TP53INP (Tumor protein p53 inducible nuclear protein): involved in, IMP PMID:20010805
- Gyf (Gigyf): involved in, IGI with Atg1, Atg13 PMID:26086452
- Aduk (Another Drosophila Unc-51-like kinase): involved in, IBA
- Syx17 (Syntaxin 17): involved in, IMP PMID:25481477
- Atg1 (Autophagy-related 1): involved in, IEA; IBA

Further genes annotated to more specific terms (92):
AMPKalpha AP-1-2beta AP-2alpha Atg7 aux babo BI-1 Bruce bsk Buffy CanA1 CG12384 CG12541 CG33143 CG5026 CG6878 CG8155 Chc daw Dcp-1 Debcl EcR ema fbl Fer2
Fkbp39 gig hep hid hpo Hsp67Bc ifc Iml1 InR Lerp mask Miga mio Mitf Mtmr6 mTor mts nonC Nprl3 ntc Nup44A p53 park Pdzd8 PEK
Pink1 Pp2A-29B Pten Ptpmeg2 Rab21 Rab39 Rab3GAP1 Raf RagC-D Ras85D Rheb rl S6k Sbf scny Sec61alpha Sec61beta Sec61gamma sesB Sesn shi sima Smox SNF4Agamma Sod1
Sod2 srp Sting Svip Synj synr Tctp Toll-7 Traf-like Traf6 Tsc1 tty Ubc6 Usp30 wdb wrd wts

Identifier: GO:0010506
Parent terms: is a regulation of catabolic process
Regulates: regulates autophagy
Child terms with annotated genes: negative regulation of autophagy (31); positive regulation of autophagy (65); regulation of macroautophagy (65); regulation of autophagy of mitochondrion (15)
